# congenital bile acid synthesis defect 4

Organism: Caenorhabditis elegans
Source: Alliance of Genome Resources disease annotations
Evidence codes: IEA electronic annotation

A congenital bile acid synthesis defect characterized by intrahepatic cholestasis, malabsorption of fat and fat-soluble vitamins, decreased serum cholesterol, and increased levels of THCA in bile, serum and urine that has material basis in homozygous mutation in the AMACR gene on chromosome 5p13.

Associated genes (2):
- C24A3.4 (Alpha-methylacyl-CoA racemase): implicated via orthology, IEA based on AMACR (Hsa)
- ZK892.4 (CaiB/baiF CoA-transferase family protein ZK892.4): implicated via orthology, IEA based on AMACR (Hsa)

Identifier: DOID:0111068
Synonyms: Cbas4; intrahepatic cholestasis with defective conversion of trihydroxycoprostanic acid to cholic acid; Trihydroxycoprostanic acid in bile
Parent terms: is a congenital bile acid synthesis defect; is a intrahepatic cholestasis; is a peroxisomal disease
